# transcription coactivator binding (GO:0001223)

Organism: Rattus norvegicus
Source: miEAA, GO Annotations indirect mature

microRNAs (12):
- rno-miR-19b-3p
- rno-miR-146a-5p
- rno-miR-433-3p
- rno-miR-27b-3p
- rno-miR-27a-5p
- rno-miR-206-3p
- rno-miR-1-3p
- rno-miR-9a-5p
- rno-miR-21-5p
- rno-miR-27a-3p
- rno-miR-181a-5p
- rno-miR-29a-3p
